Set: SLC7A6
Species: Homo sapiens
Database: Harmonizome dataset Pathway Commons Protein-Protein Interactions
Description: solute carrier family 7 (amino acid transporter light chain, y+L system), member 6.  (NCBI Entrez Gene Database, 9057)
Link: http://www.ncbi.nlm.nih.gov/gene/9057
Set type: interacting protein
Association: protein-protein associations from low-throughput or high-throughput protein-protein interaction data
Measurement: association by data aggregation

Genes (214):
SF3A1 GIGYF1 LAD1 RPS27L PROSER2 DDX41 PKP3 ACTN3 FTSJ3 CHM NRIP1 HR RPL36AL CAMK2B MRPL45 SSR1 RMDN3 ACTN1 TEX10 CAMK2D NCBP1 SMTN PRDX3 GRIN2A CPSF6
MED24 PRKRA FLNC GOLGA4 GRIN1 ANKFY1 GSPT1 MRPS15 MTA2 RPS4Y1 SMC1A MED16 RPL23 FIP1L1 NEFL AP2A1 DNTTIP1 SRSF5 GTF3C4 PTCD3 DDX39A MRPS27 HCFC2 FAM120A NBPF8
GTF3C1 RBM14 CCAR1 MYLK2 RTCB LAS1L HEATR4 RPS24 MRPS31 GRIN2B PREPL RBMXL2 RPS26 NAT10 RPL7 MRPS5 RPL3L ESR1 HCFC1 LRRC1 LYAR RRBP1 TAF15 SPRR1B MRPS2
TCOF1 COPB2 RPL23A CLASP2 PSMD1 CWC27 MIDEAS RPF2 RPS9 MED1 NOP56 SYNGAP1 LARP1 ANAPC5 CTTN RBM47 RPS25 RPL29 PRDX4 MRPL44 RPS11 RBM10 PELP1 PABPC1L RPLP0
LONP1 PIK3R4 SMN2 PRRC2C PES1 PRPH SRSF2 CGN RALY PABPC3 WDR62 COPG2 GOLGA3 MED12 THOC6 RBM25 MED27 RPS16 CLCF1 MYO1C CCDC106 CDC16 RACK1 RPS13 FLG
FMR1 PRKDC GRIN2C SND1 ACTR3 GSN HP1BP3 MED14 PRPF31 PBRM1 ATG2A GNB3 MYO3B WDR18 HTATSF1 ACTN2 SCN1A SMARCA5 RPL7A RRP12 BRD8 GRIN2D VIM RPS18 SMARCC2
SLC3A2 RPL36 H1-2 RPL13AP3 ARPC2 RBM43 CTNNB1 AKAP9 DLG4 RPS7 MED13 CAMK2G NUP205 DDX3X ACTB CDC5L DDX50 DLGAP4 MED17 MRPS9 ESR2 MED4 KHDRBS1 RPS4X TOGARAM1
MYBBP1A ACAD11 SIPA1L2 FLNB GTPBP4 ITGB1 KATNAL2 MRPS22 CWC15 BICD1 MRPS21 EDC4 SERBP1 GTF3C5 SF3B3 CAMK2A EPB41L5 HSPA8 EEF1A2 MYL6 ASB2 HSPA6 NCOA3 GFAP GNL3
GNL2 RPL32 TRIM24 RPS6 CNN1 RPL18A RPS3 LRRC59 KRI1 MED23 SIN3A PABPC5 CPT1A RPL17
